Organism: Homo sapiens
Source: DSigDB
Evidence: ChEMBL activity

Targets (3):
- ADRA2A (adrenoceptor alpha 2A)
- DRD1 (dopamine receptor D1): Potency 17782.8 nM
- EHMT2 (euchromatic histone lysine methyltransferase 2): Potency 21192.3 nM

Compound: Yohimbine
